NYLIDRIN
Homo sapiens, Probes & Drugs

Targets (23):
- HTR1A (5-hydroxytryptamine receptor 1A): biochemical pActivity 5.47; cellular pActivity 4.92
- NFO: biochemical pActivity 4.5
- ADRA2A (adrenoceptor alpha 2A): biochemical pActivity 5.03; cellular pActivity 4.72
- HTR2A (5-hydroxytryptamine receptor 2A): biochemical pActivity 5.6
- IFNAR2 (interferon alpha and beta receptor subunit 2): agonist
- AMPC: biochemical pActivity 4.05
- KCNH2 (potassium voltage-gated channel subfamily H member 2): biochemical pActivity 5.2
- ADRA1A (adrenoceptor alpha 1A): biochemical pActivity 6.21
- ADRA1B (adrenoceptor alpha 1B): biochemical pActivity 6.21
- CACNA1I (calcium voltage-gated channel subunit alpha1 I): agonist, antagonist
- HTR2B (5-hydroxytryptamine receptor 2B): biochemical pActivity 6.13; cellular pActivity 5.16
- ADRA1D (adrenoceptor alpha 1D): biochemical pActivity 6.21
- ADRB1 (adrenoceptor beta 1): biochemical pActivity 5.4
- SLC6A3 (solute carrier family 6 member 3): biochemical pActivity 5.84
- OPRM1 (opioid receptor mu 1): biochemical pActivity 5.0
- OPRK1 (opioid receptor kappa 1): biochemical pActivity 5.3
- SLC6A2 (solute carrier family 6 member 2): biochemical pActivity 4.96
- ADRA2C (adrenoceptor alpha 2C): biochemical pActivity 6.19
- BLM (BLM RecQ like helicase): biochemical pActivity 4.6
- ADRA2B (adrenoceptor alpha 2B): biochemical pActivity 6.14
- LMNA (lamin A/C): biochemical pActivity 4.5
- DRD3 (dopamine receptor D3): biochemical pActivity 5.89
- ADRB2 (adrenoceptor beta 2): biochemical pActivity 6.66; cellular pActivity 7.09
